# Radial bowing

Organism: Homo sapiens
Source: Human Phenotype Ontology gene annotations

A bending or abnormal curvature of the radius.

Genes with this phenotype in their diseases (27):
- B2M (beta-2-microglobulin): hypoproteinemia, hypercatabolic (OMIM:241600)
- B3GALT6 (beta-1,3-galactosyltransferase 6): spondyloepimetaphyseal dysplasia with joint laxity, type 1, with or without fractures (OMIM:271640)
- CCN2 (cellular communication network factor 2): kyphomelic dysplasia (OMIM:211350)
- COL11A1 (collagen type XI alpha 1 chain): Marshall syndrome (OMIM:154780)
- COL2A1 (collagen type II alpha 1 chain): Torrance type platyspondylic dysplasia (OMIM:151210, 1/2)
- FGF23 (fibroblast growth factor 23): tumoral calcinosis, hyperphosphatemic, familial, 2 (OMIM:617993, 1/1)
- FGFR3 (fibroblast growth factor receptor 3): achondroplasia (OMIM:100800, 1/1)
- FLNA (filamin A): otopalatodigital syndrome type 2 (OMIM:304120)
- FLNB (filamin B): atelosteogenesis type III (OMIM:108721); atelosteogenesis type I (OMIM:108720)
- GDF5 (growth differentiation factor 5): acromesomelic dysplasia, Hunter-Thompson type (OMIM:201250)
- GLI3 (GLI family zinc finger 3): Pallister-Hall syndrome (ORPHA:672, frequent)
- HOXA11 (homeobox A11): radioulnar synostosis with amegakaryocytic thrombocytopenia 1 (OMIM:605432)
- IFT43 (intraflagellar transport 43): short-rib thoracic dysplasia 18 with polydactyly (OMIM:617866, 2/2)
- IHH (Indian hedgehog signaling molecule): acrocapitofemoral dysplasia (OMIM:607778, 3/6)
- LBR (lamin B receptor): regressive spondylometaphyseal dysplasia (OMIM:618019, 4/4)
- MMP13 (matrix metallopeptidase 13): spondyloepimetaphyseal dysplasia, Missouri type (OMIM:602111)
- NPR2 (natriuretic peptide receptor 2): acromesomelic dysplasia 1, Maroteaux type (OMIM:602875)
- P3H1 (prolyl 3-hydroxylase 1): osteogenesis imperfecta type 8 (OMIM:610915)
- PCNT (pericentrin): microcephalic osteodysplastic primordial dwarfism type II (OMIM:210720)
- PRKG2 (protein kinase cGMP-dependent 2): acromesomelic dysplasia 4 (OMIM:619636, 1/2)
- ROR2 (ROR family WNT receptor 2): autosomal recessive Robinow syndrome (OMIM:268310, 1/2)
- SHOX (SHOX homeobox): Leri-Weill dyschondrosteosis (OMIM:127300); Léri-Weill dyschondrosteosis (ORPHA:240, very frequent); Langer mesomelic dysplasia (OMIM:249700)
- SLC26A2 (solute carrier family 26 member 2): Multiple epiphyseal dysplasia type 4 (ORPHA:93307, occasional)
- TBX5 (T-box transcription factor 5): Holt-Oram syndrome (OMIM:142900, 1/1)
- TMEM67 (transmembrane protein 67): RHYNS Syndrome (OMIM:602152, 1/1)
- TRPV4 (transient receptor potential cation channel subfamily V member 4): Spondylometaphyseal dysplasia, Kozlowski type (ORPHA:93314, occasional)
- WNT7A (Wnt family member 7A): Fuhrmann syndrome (OMIM:228930, very frequent); Phocomelia, Schinzel type (ORPHA:2879, frequent); phocomelia, Schinzel type (OMIM:276820, frequent)

Identifier: HP:0002986
Synonyms: Bowed radii; Bowed radius; Bowing of outer large bone of the forearm; Bowing of radius bone of the forearm
Parent terms: is a Bowed forearm bones; is a Abnormal shape of the radius
